microRNA set: 5830428H23Rik
Species: Mus musculus
Database: miEAA, NPInter mature

microRNAs (3):
mmu-miR-340-5p, mmu-miR-335-5p, mmu-miR-665-3p
